WT1 (WT1 transcription factor)
Homo sapiens, ChEA3 tissue library, ovary

Content: genes co-expressed with the factor in samples of this tissue

Co-expressed genes (300):
EIF3K, HSPA1B, LTBP2, CDH7, MEGF11, RSPO3, KCNC3, CTD-2574D22.6, RP11-514P8.6, SNCAIP, SPTBN4, CDK5RAP2, MAPK10, FAM185A, MARCHF3, PDLIM3, H2AC15, AC083873.4, RP11-384B12.3, TLK2P1, AURKB, AC004076.9, PRDM11, STAG3L2, VEGFA,
SSX2B, C2CD3, FGF9, H3P4, EMILIN1, SLC36A2, SETD2, CC2D1B, ZMYND8, METTL3, MBTD1, AARS2, C3orf80, RP11-548K23.11, SMARCC2, ZNF334, ARL4AP1, NDUFB4, BUB1B-PAK6, SP2, RBM47, PYCARD, AC002127.2, ZBTB9, CNTFR,
MTHFR, AGBL1, DPF1, UCKL1, CCDC62, LRP2BP, DUX4L31, SLC39A6, TUBBP2, RBM10, PLXDC1, ISLR2, RP11-216M21.1, ARHGEF9, HSPB1, NOTCH4, PHLDB1, SUSD1, PLIN5, GPAA1P2, STAC3, PARP3, STK11, MYOM1, AVPR1A,
DSP, HUNK, MANSC1, C10orf53, NAB2, SPATS2, TIMM29, ZBED8, RANBP3, SLC35E1, ADRB3, EFHC1, GOLGA6L2, CTBP2, UNC45B, WASH6P, GEMIN6, DOK6, KRTAP10-9, NKD1, MTERF4, SNRPCP11, FGD5, KRT33A, KRT126P,
RP5-967N21.2, IGSF9B, MARCHF2, OR51A9P, PLA2G7, MYLK2, CCT6A, EEF2K, RP11-159D12.5, IL10RA, CARMIL3, ACTR6, THEMIS3P, IRAK1BP1, TRH, WTIP, ACTG1P9, RP11-443F16.1, OR7E55P, FNDC1, NOL4L, SOD1P1, COL11A2, CTC-281F24.3, CLK2,
PRPH2, CCDC107, CTD-2410N18.5, SNX29, UNC13A, RPS17P14, POU3F4, KRT42P, RPL36AP53, GGTLC2, DHX8, CTB-1I21.2, RP11-1348G14.7, PRKCB, SCUBE2, RPL7P1, PROCA1, MAP3K12, PYGM, CDH8, LASP1NB, TRAPPC9, RP11-644F5.10, MTMR12, ARHGAP33,
ELN, RUNDC3A, RP11-231C18.3, GRM4, LY6G6E, TUB, EXOC3L4, CACNA1B, XIRP1, TAC4, KASH5, HRCT1, AC079753.4, SYS1-DBNDD2, MAPK11, CLEC18C, MAP3K7CL, EEF1A1P39, LPO, TYRO3, KCNK10, DLEU1, SMARCB1, TRPV1, IKBKGP1,
PRORY, SEPTIN3, SF1, CCDC120, TTC34, MX2, CPPED1, AC008074.5, CBX3P1, CARD9, KCNAB1, ADAT2, DNAJC14, PCDH1, CTD-2583A14.10, RP11-1023L17.2, ANKLE1, MTCL3, PRUNE2, PDZD2, CYP21A2, RP11-395P16.1, RNF11P2, AC027682.1, RPL3P5,
PCDHA13, MSTO1, TSPAN9, NANOGNB, TSPAN11, ZNF750, RP11-277J24.1, NVL, MYOM2, DISP2, TMEM266, KDM2A, DSC2, SLC25A38, ZBTB7C, TPSAB1, CYB561, ADCY4, GAL3ST4, MAPK13, RRP9, ZNF767P, RP4-796I17.5, EPHB3, PHF1,
NTRK3, AC109486.1, MXRA5, NRADDP, KRT84, IGLC7, ZIC5, L3MBTL1, TTC7B, KDM2B, CROCCP3, DEFA4, TCTN1, RTL5, BCL6, HGH1, ZNRF3, LEMD2, ZC3H4, OR2W3, PCDH19, RP11-565P22.6, FAM32BP, MARK4, RPL29P7,
RP11-1094M14.8, TOX4, LMTK2, RCN3, PCDHGB8P, MYO15B, IGLON5, ZSCAN23, MYH7, AC060834.2, SYT17, GRIA4, DXO, CPXM1, RP11-665C16.9, CILP, GPIHBP1, SUOX, CYLC2, NCKAP1L, MKRN2OS, RELL2, YEATS2, TMEM105, NDUFB8P2,
RPL14P1, ZNF552, PNCK, AC007318.5, PRPF40B, BNIPL, METTL13, PTPN6, RND2, YBX1P1, MYCBPAP, DMPK, RRP7BP, CD52, RP11-44D5.1, SLC35G6, KLHDC4, SLC22A13, CDK5, RILPL2, SLC12A5, UTP3, ABRA, CHRNB2, TMF1
